mixed connective tissue disease
Xenopus tropicalis, Alliance of Genome Resources disease annotations

A collagen disease that is considered an overlap of three diseases, systemic lupus erythematosus, scleroderma, and polymyositis with very high titers of circulating antinuclear antibody to a ribonucleoprotein antigen.

Identifier: DOID:3492
Synonyms: connective tissue disease overlap syndrome; MCTD; mixed collagen vascular disease; Sharp Syndrome
Parent terms: is a autoimmune disease of musculoskeletal system; is a syndrome; is a primary immunodeficiency disease; is a collagen disease
Evidence codes: IEA electronic annotation

Associated genes (9):
- fas (Fas cell surface death receptor): marker via orthology, IEA based on FAS (Hsa)
- fbn1 (fibrillin 1): implicated via orthology, IEA based on FBN1 (Hsa)
- ifng (interferon gamma): marker via orthology, IEA based on IFNG (Hsa)
- mhc2-dab (major histocompatibility complex, class II, DA beta): implicated via orthology, IEA based on HLA-DRB1 (Hsa)
- snrnp35 (small nuclear ribonucleoprotein U11/U12 subunit 35): implicated via orthology, IEA based on SNP1 (Sce)
- snrnp70 (small nuclear ribonucleoprotein, U1 70kDa subunit): implicated via orthology, IEA based on SNP1 (Sce)
- snrpb (small nuclear ribonucleoprotein polypeptides B and B1): implicated via orthology, IEA based on SNRPB (Hsa)
- snrpc (small nuclear ribonucleoprotein polypeptide C): implicated via orthology, IEA based on SNRPC (Hsa)
- tnf (tumor necrosis factor): marker via orthology, IEA based on TNF (Hsa)
